Gene list: TG(16:1(9Z)/20:0/20:1(11Z))[iso6]
Species: Homo sapiens
Database: Harmonizome dataset HMDB Metabolites of Enzymes
Link: http://www.hmdb.ca/metabolites/HMDB05428
Set type: metabolite
Association: protein-metabolite associations by manual literature curation
Measurement: association by literature curation

Genes (30):
LIPC CEL PNLIP CES1 LIPE GPAT3 MOGAT2 LPL LIPF PLIN4 CPT2 PLB1 PNPLA3 PNPLA2 DGAT1 PNLIPRP3 PNPLA4 CPT1A LIPA MOGAT3 PNLIPRP2 DGAT2 CPT1B LIPG PNLIPRP1
MTTP APOC2 P4HB MGLL MOGAT1
